Organism: Homo sapiens
Source: Harmonizome dataset CTD Gene-Chemical Interactions
Set type: chemical
Association: gene-chemical associations by manual literature curation
Measurement: association by literature curation

Genes (18):
BCL2, BAD, NPPA, IL6, SLC12A1, MAP2K2, AQP9, MAPK8, MAPK1, MAP2K1, MYL9, PTK2, TNF, NTS, CASP9, CASP3, SRC, OAT

Gene set: Mannitol
A hexitol produced by a variety of organisms including bacteria, fungi, lichens and plants. (Chemical Entities of Biological Interest Ontology, CHEBI_29864)
Link: http://ctdbase.org/detail.go?type=chem&acc=D008353
